Organism: Homo sapiens
Source: Probes & Drugs

Targets (7):
- CYP3A4 (cytochrome P450 family 3 subfamily A member 4): biochemical pActivity 4.9
- MAPK1 (mitogen-activated protein kinase 1): biochemical pActivity 4.4
- RORC (RAR related orphan receptor C): biochemical pActivity 4.68
- CYP1A2 (cytochrome P450 family 1 subfamily A member 2): biochemical pActivity 4.4
- MAPT (microtubule associated protein tau): biochemical pActivity 4.4
- CYP2C19 (cytochrome P450 family 2 subfamily C member 19): biochemical pActivity 5.5
- LEF: biochemical pActivity 4.5

Compound: m-3M3FBS
